middle ear cholesteatoma
Homo sapiens, Harmonizome dataset DISEASES Text-mining Gene-Disease Association Evidence Scores

Set type: disease
Association: gene-disease associations from automated text-mining of biomedical literature
Measurement: association by text-mining

Genes (58):
- FGF7 (fibroblast growth factor 7)
- IL1A (interleukin 1 alpha)
- EREG (epiregulin)
- LGALS8 (galectin 8)
- KRT16 (keratin 16)
- MIB1 (MIB E3 ubiquitin protein ligase 1)
- SPRR1B (small proline rich protein 1B)
- PCNA (proliferating cell nuclear antigen)
- DEFB4A (defensin beta 4A)
- DEFB103A (defensin beta 103A)
- SNRNP40 (small nuclear ribonucleoprotein U5 subunit 40)
- A1BG (alpha-1-B glycoprotein)
- EGFR (epidermal growth factor receptor)
- DEFB103B (defensin beta 103B)
- PRKCH (protein kinase C eta)
- FGFR2 (fibroblast growth factor receptor 2)
- CASP14 (caspase 14)
- MMP9 (matrix metallopeptidase 9)
- IVL (involucrin)
- MT2A (metallothionein 2A)
- ID1 (inhibitor of DNA binding 1)
- FLG (filaggrin)
- PATE1 (prostate and testis expressed 1)
- PSMD10 (proteasome 26S subunit, non-ATPase 10)
- S100A1 (S100 calcium binding protein A1)
- S100A7 (S100 calcium binding protein A7)
- COCH (cochlin)
- MMP2 (matrix metallopeptidase 2)
- KRT1 (keratin 1)
- IL6 (interleukin 6)
- ICAM1 (intercellular adhesion molecule 1)
- TGFA (transforming growth factor alpha)
- ICAM2 (intercellular adhesion molecule 2)
- HIF1A (hypoxia inducible factor 1 subunit alpha)
- PRDX2 (peroxiredoxin 2)
- CRLF1 (cytokine receptor like factor 1)
- KRT10 (keratin 10)
- TGFB1 (transforming growth factor beta 1)
- TIMP1 (TIMP metallopeptidase inhibitor 1)
- IFNGR1 (interferon gamma receptor 1)
- S100A8 (S100 calcium binding protein A8)
- KRT13 (keratin 13)
- SLPI (secretory leukocyte peptidase inhibitor)
- ALPG (alkaline phosphatase, germ cell)
- ALPP (alkaline phosphatase, placental)
- ALPL (alkaline phosphatase, biomineralization associated)
- HSP90B1 (heat shock protein 90 beta family member 1)
- GAPDH (glyceraldehyde-3-phosphate dehydrogenase)
- FN1 (fibronectin 1)
- LGALS4 (galectin 4)
- HEXB (hexosaminidase subunit beta)
- IL1B (interleukin 1 beta)
- MMP1 (matrix metallopeptidase 1)
- AREG (amphiregulin)
- PGK1 (phosphoglycerate kinase 1)
- ANXA2 (annexin A2)
- CCL20 (C-C motif chemokine ligand 20)
- MYC (MYC proto-oncogene, bHLH transcription factor)
